Organism: Xenopus tropicalis
Source: Alliance of Genome Resources disease annotations
Evidence codes: IEA electronic annotation

Associated genes (1):
- bgn (biglycan): implicated via orthology, IEA based on BGN (Hsa)

Disease: X-linked spondyloepimetaphyseal dysplasia
A spondyloepimetaphyseal dysplasia that has material basis in hemizygous mutation in BGN on chromosome Xq28.
Identifier: DOID:0112150
Synonyms: SEMDX; SEMD, X-Linked
Parent terms: is a X-linked recessive disease; is a spondyloepimetaphyseal dysplasia
